Organism: Homo sapiens
Source: ChEA3 tissue library, urinary
Content: genes co-expressed with the factor in samples of this tissue

Co-expressed genes (300):
CA5B, OLA1P3, KIAA2012, WHAMMP3, KCNB1, C12orf76, GALR1, TMEM236, ZNF788P, CTCFL, HNRNPA1P54, FAM186A, HELB, CTD-2554C21.2, RP11-169L17.3, CYB5R5, ZNF774, KLRD1, KIR3DX1, CCDC122, WTIP, KIAA1328, CCDC125, RP11-74M13.4, OR7D2,
ZNF549, RP11-10O17.1, RP11-307A17.2, SLC26A8, SLC25A45, ZNF765, TOGARAM2, ZNF519, CCDC30, TMEM182, CDKL5, RP5-1000K24.2, RP11-111M22.2, ZNF429, WHAMMP2, ZNF200, C8orf34, CSPG4P12, REDIC1, CLN5, ZNF347, ALG11, NPFFR1, PXMP4, LCN15,
NWD1, EYS, MYLK3, ZNF490, ZKSCAN3, PARP15, CFAP107, SLC27A5, PPP5D1P, MTO1, GTF2IP7, GOLGA8R, INO80C, TMEM212, SLC24A4, KIF6, NOS2P3, C2orf81, AP4S1, DCDC1, SAG, XKR4, PCDHA4, KCNE4, RPAP2,
CRYBB2P1, ZNF506, CATSPERB, TPTE2P2, FAM9C, C4BPB, ZNF665, OPRD1, GNRHR2, FAM47E, SULT1B1, CFAP92, FTO, ZSCAN30, NOPCHAP1, EFCAB6, ZNF273, WDPCP, RP11-308D16.2, PDE6A, GPR82, ZNF670-ZNF695, CSMD3, DELEC1, HTN1,
ZNF568, RP11-386I23.1, SV2C, SERPINA10, ADAMTSL3, RILPL2, ZNF26, MIPOL1, FAM241A, CEP43, LCLAT1, PLEKHD1, AGBL1, C4orf36, ORC4, FAM221A, FGF13, PRDM7, ZNF37BP, CHST6, CYSLTR1, AC008132.13, SOD2, KCNA7, ZNF345,
L2HGDH, CLLU1, ASB3, SFT2D2, XPNPEP3, ZNF674, UNC80, DPY19L2P2, RDH16, RP11-586D19.1, HTN3, PAAF1, NEDD4, KPNA5, DLEU1, SLC35A3, MEFV, STK33, TTC16, ZNF268, C2orf92, PCDHA9, CYB5R4, ZNF225, ZNF793,
CHRNB4, CORIN, SVOP, TCF23, SLFN12L, SSTR2, RP11-551L14.4, RP11-455G16.1, TEX9, GOLGA6L22, HTRA4, AL023806.1, RP1-76C18.1, MLANA, CCDC144A, AC008072.1, KCNMB1, ZNF426, SLC4A8, SPP2, TTC7B, OR7E94P, DNAL1, ZDHHC15, SPATA6L,
ZC3H11D, FRRS1L, RP11-15G8.1, ODF2L, GRAMD4P3, NUBPL, KCNV1, POU5F2, ACBD7, CFLAR, ZBTB8B, TBC1D8B, RP1-274L7.4, MYH7B, CFAP69, CASP16P, ZNF585A, CCDC90B, ZNF546, ZNF37A, RP11-226E21.4, FAM74A4, LRRTM4, PRLHR, RP11-58E21.1,
CTD-2206N4.4, MTRFR, EFCAB11, TCEANC2, RP11-646I6.3, ZNF19, STK31, CFAP54, FAM228B, GADL1, C5AR2, CIMIP5, GK5, PDE12, ZNF605, CCR4, ATP10B, NIBAN3, AKR1B15, INTU, ZNF562, FRK, ZC3H12D, BLOC1S6, SCAI,
LILRA2, ALG9, TPH1, ABCC9, EFCAB5, RP11-484L7.2, FAM153B, ZFP14, ZNF430, RP11-526A4.1, NEGR1, USP8, SMIM31, FAM9B, PRSS40A, POU5F1B, PCDHGA8, MED9, EPPIN, LY9, CYP1A2, RASEF, SLC25A53, RAD51D, GSG1,
CTD-2311M21.2, ZNF726, DMBT1L1, STK3, UTS2B, TCTN1, MYCBPAP, KLHL6, GFOD2, SNX29P2, ASTN2, ZNF829, MOGAT3, ZNF675, LRRC74B, RPL3L, GLB1L3, ZNF169, PEAK1, ZNF843, OTOA, CDC20B, PGM5P2, ZNF264, TCAF2,
SPN, C12orf60, MGAT4C, KRT42P, ADCY2, LDHAL6CP, GYG2P1, SSBP2, DNAH3, ZNF471, GPR26, RP11-153M7.3, ZNF556, TRABD2A, KCTD19, CEP126, GABRG3, ZNF611, ATP9B, LINC00680, KYNU, ANKRD30BP2, PIGL, IGFL4, FBXO24

Transcription factor: ZNF470 (zinc finger protein 470)
